# positive regulation of oligodendrocyte progenitor proliferation

Organism: Bos taurus
Source: Gene Ontology annotations
Aspect: biological process
Evidence codes: IEA electronic annotation

Any process that activates or increases the rate or extent of oligodendrocyte progenitor proliferation.

Genes annotated directly (1):
- LRP2 (LDL receptor related protein 2): involved in, IEA

Identifier: GO:0070447
Synonyms: positive regulation of oligodendrocyte precursor proliferation
Parent terms: is a positive regulation of gliogenesis; is a regulation of oligodendrocyte progenitor proliferation; is a positive regulation of neural precursor cell proliferation
Regulates: positively regulates oligodendrocyte progenitor proliferation
